Organism: Canis lupus familiaris
Source: Gene Ontology annotations
Aspect: biological process
Evidence codes: IEA electronic annotation; ISS sequence or structural similarity

Genes annotated directly (2):
- KIT (KIT proto-oncogene, receptor tyrosine kinase): involved in, ISS; IEA
- PLCG2 (phospholipase C gamma 2): involved in, IEA

Further genes annotated to more specific terms (3):
DHX36, DDX1, DDX21

GO term: positive regulation of dendritic cell cytokine production
Any process that activates or increases the frequency, rate, or extent of dendritic cell cytokine production.
Identifier: GO:0002732
Synonyms: up regulation of dendritic cell cytokine production; up-regulation of dendritic cell cytokine production; upregulation of dendritic cell cytokine production
Parent terms: is a positive regulation of leukocyte mediated immunity; is a positive regulation of cytokine production involved in immune response; is a regulation of dendritic cell cytokine production
Regulates: positively regulates dendritic cell cytokine production
Child terms with annotated genes: positive regulation of myeloid dendritic cell cytokine production (3)
